Vitamin D3
Homo sapiens, DSigDB

Evidence: text mining of abstracts

Genes named with it (194):
- TXN: PMID 20435060, 24274704, 24409188, 24409188, 20713078, 21929372
- SRM: PMID 21391498, 22816246, 24645519, 22682083, 22536760, 20712915
- DUSP8: PMID 20381849, 20075384, 22301548, 19926709, 24418482, 23572530
- SLC7A1: PMID 23112990, 23538301, 24851888, 20221591, 23034014, 24011919
- BEST1: PMID 21332187, 23557807, 20388363, 22472471, 24120120, 20217116
- DHCR7 (7-dehydrocholesterol reductase): PMID 23837623, 24374742, 24005870, 23190755, 24890271, 23219444
- NADSYN1: PMID 23636220, 24073860, 23983240, 22613962, 20418485, 22740028
- SLC52A2: PMID 22928072, 19898264, 21472188, 23555555, 20615451, 20615451
- TNFRSF11A (TNF receptor superfamily member 11a): PMID 22641239, 23744843, 22403111, 22052469, 24327838, 20224416
- CYCS: PMID 22096013, 20594980, 23304196, 24285680, 20335794, 21397009
- MRS2: PMID 24267491, 24524058, 22043344, 21664167, 19622711, 21865375
- DKK1: PMID 22022386, 21613383, 21613383, 22966878, 22562178, 23457386
- TCP1: PMID 22951500, 24783016, 24469613, 21753740, 22425509, 24102815
- PPARG: PMID 24887145, 24892558, 20338238, 22982629, 22219556, 23407790
- IRF6: PMID 23087405, 24038984, 24823836, 20169063, 23436936, 21176770
- MEPE: PMID 20012997, 20581062, 23064198, 23791847, 20204595, 22573557
- NDUFA2 (NADH:ubiquinone oxidoreductase subunit A2): PMID 21604244, 23291929, 23923049, 23341164, 21498585, 23071135
- SST: PMID 21050243, 22635078, 23348932, 24002366, 24378460, 23324452
- LRP2: PMID 22536772, 22174918, 22174918, 21747824, 20876762, 24576880
- SOD1 (superoxide dismutase 1): PMID 21237295, 24183235, 22993997, 22910558, 21397009, 22493887
- CAMP: PMID 23775785, 23095332, 23330289, 25075964, 20302931, 19645825
- DLD: PMID 20647395, 21891975, 23341971, 22423137, 23123579, 24189972
- IFNL3: PMID 24880716, 24403915, 22808108, 23717463, 24716637, 23238552
- ICAM1: PMID 24646518, 23150690, 22841897, 21873558, 21685543, 22199266
- IGLL1: PMID 24676321, 20089782, 20151683, 19937428, 21676397, 22870356
- NR3C1: PMID 19782096, 21166559, 21398497, 24888781, 20564225, 24418482
- CSN2: PMID 22569895, 23156054, 22916880, 24915259, 23261375, 23261375
- SELE: PMID 24646518, 21281819, 22459388, 22114787, 23184900, 23314982
- HMOX1: PMID 23154302, 24374095, 23322908, 23170821, 23570271, 22801788
- IL13: PMID 24003384, 24176134, 25102489, 23204497, 24467227, 24388225
- POMC: PMID 24949966, 20156263, 20309523, 22536373, 19920212, 24917821
- MTR: PMID 22783368, 22028844, 20494325, 20215479, 19795152, 20437559
- ISYNA1 (inositol-3-phosphate synthase 1): PMID 23624519, 23262496, 20172224, 23482605, 23069805, 23872023
- ESR1: PMID 20658793, 21934533, 23201836, 21753731, 23526380, 21569367
- NR4A1 (nuclear receptor subfamily 4 group A member 1): PMID 22223841, 21570487, 24719175, 23064476, 22130867, 24748579
- PRG4: PMID 22518050, 24277747, 24107643, 23672306, 24480136, 22931506
- ACHE: PMID 23425639, 21558617, 22470865, 22233455, 24868030, 22876849
- KRT6B: PMID 24725758, 24223871, 23761326, 23775785, 22074319, 19900174
- SERPINB2: PMID 21176770, 20071011, 20071011, 22532985, 22652526, 23859635
- LEP: PMID 21276644, 24766234, 22149065, 23160964, 23829612, 21652219
- TNFAIP1: PMID 23794021, 24864083, 21916704, 24465617, 23241183, 24195492
- VCAM1: PMID 24646518, 22841897, 21606656, 21961520, 23898913, 24965778
- NFKB2: PMID 20056003, 20554701, 20070897, 19926709, 21300024, 23642399
- RNASEH2A: PMID 23623780, 20945381, 21134350, 20970965, 24497297, 20020446
- CFDP1: PMID 20349229, 24029861, 24868917, 24868917, 21528169, 23940873
- MMP13: PMID 24125734, 19810105, 22924547, 22104703, 22104703, 23814095
- ACKR5: PMID 21832985, 23971693, 25031721, 23361158, 23361158, 20182412
- RETN: PMID 23160964, 23829612, 21050256, 24102192, 20332276, 23142162
- HLA-DRB5: PMID 22018702, 22786591, 22848563, 21816760, 21816760, 23922371
- CYP2C8: PMID 21664425, 20236618, 22939886, 24029861, 24166051, 22107948
- DECR1 (2,4-dienoyl-CoA reductase 1): PMID 21111046, 23071135, 24880896, 24921930, 22492946, 24486455
- FN1: PMID 22561288, 23263929, 19931390, 21289245, 23941558, 21070203
- HSD11B1: PMID 23564340, 23297844, 24947792, 21367931, 21849177, 22648727
- CYREN: PMID 22919492, 23385850, 22316314, 22362918, 21047880, 23250818
- CD40LG: PMID 21270359, 22562178, 19888899, 23289765, 22357739, 21420936
- GLI2: PMID 22251138, 24353168, 23171504, 23135314, 24808867, 23361158
- IL4: PMID 24855833, 21179201, 20561084, 20871847, 21412260, 19946023
- BMP2: PMID 22307202, 23933496, 23675497, 24305548, 22536373, 22025118
- CSF2: PMID 20871847, 23596175, 24489156, 21459044, 24332533, 24727903
- MYC (MYC proto-oncogene, bHLH transcription factor): PMID 22108803, 23112173, 23112173, 23856074, 20632309, 20493879
- SLC25A20: PMID 22227619, 23484616, 22314496, 19737544, 22179700, 24535566
- FOXP3: PMID 24502077, 22044285, 24180595, 23253182, 23291929, 21167785
- IL5: PMID 22405472, 21186064, 23231714, 24473087, 22904183, 22523639
- EPHB2: PMID 23800457, 20945381, 20304052, 22910291, 20970965, 19940033
- MAPK3: PMID 20404333, 23247634, 22548720, 23470620, 22174178, 23341935
- IL6: PMID 22387385, 24374976, 24327720, 23475128, 21270359, 21908203
- GINS1: PMID 22045154, 24418870, 22958216, 21877200, 21877200, 24081441
- NGF: PMID 24628071, 21422528, 21408608, 20413890, 20966550, 22827868
- PGR: PMID 21753731, 21569367, 23329367, 20151981, 21386992, 24868030
- GGH: PMID 22043344, 21765478, 21874586, 20123765, 22190008, 24219006
- CD86: PMID 23341164, 23596175, 24239751, 23875738, 20483384, 23144845
- ROS1 (ROS proto-oncogene 1, receptor tyrosine kinase): PMID 23416463, 22931489, 23519108, 20693391, 20843610, 23770363
- DNMT1: PMID 20299805, 21039730, 23400652, 21489355, 20369736, 20385167
- CX3CR1: PMID 22720723, 22720723, 22235276, 21547144, 20493879, 20855290
- CD40: PMID 23289765, 24482685, 24609834, 24726754, 23710204, 21420936
- IL18: PMID 24076594, 24076594, 21482732, 25086618, 20592604, 21118329
- AGRP (agouti related neuropeptide): PMID 23782476, 20672993, 24821067, 23651392, 24668135, 23195673
- PHEX: PMID 20581062, 23023636, 20664300, 23791847, 22249518, 22167381
- TNFSF11: PMID 23389957, 21153900, 20391509, 22040820, 23744843, 20842924
- CYP2R1: PMID 23837623, 24868917, 23128285, 23940873, 23548573, 23548573
- SPRR2A: PMID 22512681, 23442310, 22489222, 24008984, 22289117, 24119980
- VIPR1: PMID 20171279, 21803771, 20298785, 24081441, 22944139, 19815438
- TXNIP: PMID 20435060, 21964212, 20958293, 23595236, 24409188, 24188128
- GCK: PMID 24445291, 23463655, 23441100, 22508710, 22955340, 24579688
- LCN2 (lipocalin 2): PMID 24121381, 24939880, 24939880, 23361158, 22805498, 23843788
- CYP24A1: PMID 22414629, 22404291, 20398751, 20184548, 20450955, 20144713
- SERPINA6: PMID 24273887, 22461041, 24524045, 21088914, 24158473, 22581996
- INSR (insulin receptor): PMID 21694461, 20096724, 24251203, 23806847, 23621113, 23929734
- PLCB4: PMID 20398754, 21664253, 21615392, 22569272, 22569272, 24291576
- ATP8A2: PMID 20149622, 20431351, 24428861, 21474925, 24412233, 24179588
- RUNX2: PMID 22189971, 24657655, 23675497, 20236534, 24349534, 24349534
- PTPRH: PMID 21722813, 22695798, 24349345, 23289765, 21149724, 23762029
- SIL1: PMID 20702527, 24762040, 24990351, 19631350, 21765478, 19943811
- TAOK1: PMID 22095230, 21176770, 24747771, 24522202, 20371119, 24434153
- SNAI1 (snail family transcriptional repressor 1): PMID 23097629, 22370479, 20138990, 20138990, 23206285, 24217116
- ZNF410: PMID 22913562, 21884812, 21696575, 22649423, 22213323, 23418495
- TRPV6: PMID 21729089, 20399919, 20463051, 20200930, 21912832, 20113508
- BCL2: PMID 20431351, 24719175, 24099173, 22025972, 20736132, 21542014
- HSD17B4: PMID 20091391, 22027703, 23959712, 24712573, 24712573, 20397196
- DR1: PMID 20530326, 21478203, 23483715, 24507519, 22289117, 21664963
- SHBG: PMID 21122842, 20050857, 22356136, 22595957, 22260937, 20863330
- ACE: PMID 20534407, 22222338, 22173365, 22170799, 20958293, 24219006
- CYP2B6 (cytochrome P450 family 2 subfamily B member 6): PMID 21084270, 20654743, 20547366, 24115388, 20809279, 24056290
- NFKB1: PMID 19471320, 20398021, 20385167, 20181886, 23642399, 20206692
- CXXC1: PMID 23203019, 22785268, 21139376, 20086024, 20723601, 24782782
- EGFR (epidermal growth factor receptor): PMID 20106600, 22995734, 23856074, 22509304, 21458521, 21458521
- IGLL2P: PMID 20485913, 21071468, 22870356, 24368437, 23556437, 20617289
- DDR2: PMID 22563729, 22047708, 23108201, 24219894, 20111885, 19626341
- TLR2: PMID 21498585, 23281135, 21470993, 23875738, 21269574, 24966627
- ABCA1: PMID 22251138, 24170990, 24056290, 21415051, 24009820, 21134350
- BRD2: PMID 21122842, 24933120, 21234716, 23850520, 23377179, 22430044
- MGP: PMID 24210635, 23494409, 22338936, 22338937, 20396349, 24685968
- MMP2 (matrix metallopeptidase 2): PMID 24921930, 21300024, 22833444, 22833444, 22199266, 20399147
- LNPEP: PMID 21122433, 22018098, 22018098, 22866974, 20529602, 20144552
- ARCN1: PMID 21418564, 24008868, 23341971, 24638545, 21352667, 21419281
- ALB: PMID 22457674, 22328068, 24350522, 24083171, 25002004, 25002004
- SLC34A2: PMID 19898264, 19898264, 21865732, 20960258, 22948213, 22350303
- IFNG: PMID 24855833, 23331510, 20515520, 20570492, 21834760, 20412045
- CCL5: PMID 21994003, 20172224, 23183768, 23015061, 23637889, 22028071
- NELFCD: PMID 24855833, 20660091, 22690128, 20665397, 23800151, 24803805
- HLP: PMID 22903070, 22985909, 22985909, 22310641, 24463070, 21349923
- IL2RA: PMID 21829599, 22592096, 23585405, 20211255, 23351704, 21723567
- TCOF1: PMID 21986705, 21790308, 21790308, 22366026, 24531422, 22704416
- PRDX2: PMID 21498585, 20208539, 24274704, 20362056, 20206691, 20594980
- F3: PMID 22117587, 23868422, 23771807, 21450503, 24338514, 20980705
- FGF19: PMID 21504790, 23217254, 21037388, 21177529, 22396160, 20730630
- POLD4: PMID 20936945, 20208539, 20945381, 22301548, 22174178, 22924547
- CD8A: PMID 25009977, 21075971, 21186064, 21114675, 23286944, 22592096
- IGF1: PMID 20671418, 24005315, 23754696, 22218778, 25096869, 20814037
- CEACAM1: PMID 20304051, 19783698, 20487587, 22215183, 20823895, 21078422
- MMP9: PMID 24306365, 24306365, 21911059, 23781205, 22739371, 21600051
- BTF3P11: PMID 19701599, 20110921, 22737164, 24780728, 21541977, 22674471
- TYRP1: PMID 22923467, 22174023, 24606102, 24694335, 23085580, 20412045
- NSG1 (neuronal vesicle trafficking associated 1): PMID 21907315, 20304059, 24384092, 24244740, 21888924, 19621386
- IGFBP3: PMID 23109222, 20817171, 22216097, 23518489, 23789983, 23690781
- IFNA1: PMID 21304967, 23767916, 20169063, 21412260, 24352045, 22487892
- RHO: PMID 22892711, 23936865, 23190287, 23089551, 23363992, 24251044
- SOST (sclerostin): PMID 24780728, 24488080, 22767636, 24237244, 21613383, 20156921
- CBX8: PMID 21541977, 21911059, 24901309, 22457201, 22454149, 23098689
- HBB: PMID 23671952, 22237061, 22331682, 20352222, 22871615, 21715514
- TRPV5: PMID 22740316, 22778178, 20413609, 24629038, 20113508, 20808673
- S100A6: PMID 20656967, 24287909, 23283825, 24264043, 24378673, 20113508
- TNF: PMID 22517291, 21270359, 23521914, 20007751, 24647396, 20003068
- SCN5A: PMID 19589516, 24210230, 20667111, 22914766, 23880888, 24933120
- AKR1B1: PMID 23732550, 20184087, 20398021, 23888737, 20888766, 23702408
- CD4: PMID 23611825, 23591600, 24502077, 21179201, 23719236, 21829599
- CBL: PMID 24899504, 23798523, 23328072, 20575635, 23044841, 21781307
- RAPGEF5: PMID 20872152, 20056760, 21643944, 21836148, 22457762, 22516286
- HERC2: PMID 22629401, 20813207, 24694335, 24251203, 21706375, 22112520
- IL36G: PMID 22065093, 23205338, 24358684, 21156217, 20615161, 22866178
- OPTN (optineurin): PMID 24475177, 20871847, 20007751, 21635821, 19259778, 19259778
- KL: PMID 21276773, 23203019, 23961477, 22396163, 20962635, 24412515
- PALS2: PMID 24304198, 22563729, 22112050, 22278022, 24453122, 24557774
- PNPLA3: PMID 24404137, 21760630, 21988593, 24219894, 20923473, 23829612
- TRAPPC9: PMID 22571649, 22224939, 23216415, 22381184, 20963456, 23372745
- PRL (prolactin): PMID 21664413, 20463051, 24384092, 22635078, 23348932, 25032564
- VWF: PMID 24646518, 23756107, 21593116, 20520739, 22459388, 22822092
- DIANPH: PMID 21832985, 24862218, 25031721, 22619886, 22406438, 24438630
- PITX1: PMID 23737110, 22836700, 22586483, 23677266, 23955647, 23403039
- CCNDBP1: PMID 20404333, 21881196, 22623742, 20605729, 20858751, 22913166
- CD44: PMID 21115634, 21606656, 23341935, 20488884, 24502291, 20204595
- PTH: PMID 19949888, 20460620, 20540727, 22456785, 24623067, 25020173
- EREG: PMID 20727239, 20727239, 23340834, 20831823, 23772583, 21670126
- INS: PMID 21186539, 24962666, 23608721, 24636395, 21619948, 21372095
- CDT1: PMID 23149414, 24020384, 24020384, 21477267, 21477267, 21091766
- IL2: PMID 22044285, 24673126, 24967273, 24833277, 23351704, 22408173
- IL10: PMID 24550907, 21542721, 24374976, 21179201, 22044285, 24180595
- PCNA: PMID 20213262, 22386975, 20564226, 20736132, 21542014, 20347977
- ASRGL1: PMID 20349229, 23724632, 20714939, 23201015, 21090069, 20213262
- TP53: PMID 23149414, 23149414, 20227041, 22907250, 22901112, 20432164
- IGLL3P: PMID 23299607, 24519715, 24950063, 24488080, 23542723, 20352622
- AURKB: PMID 24192346, 24252378, 22923467, 25093503, 22213325, 22123370
- IGFBP1: PMID 21528169, 22409945, 20671418, 21310542, 20714323, 23109222
- CASP3: PMID 21221127, 19768531, 23119081, 21205463, 24099173, 21888924
- IL27: PMID 22690128, 21738762, 20515520, 24673331, 23767916, 21697289
- TLR4: PMID 21498585, 23281135, 21470993, 21350098, 23875738, 21269574
- ROCK1: PMID 22701488, 20152900, 20398021, 22796435, 21122276, 20714107
- CASR: PMID 21865375, 21409434, 22332088, 23857224, 20127382, 20303786
- CYGB: PMID 24893882, 22210453, 23094926, 20445279, 22310641, 20654743
- LDHA: PMID 23709660, 21237295, 20846310, 23674869, 22394705, 24011919
- TSC1: PMID 25002311, 21146726, 22022386, 21276406, 21964212, 24124751
- FGF23: PMID 22889840, 22854402, 20376517, 20376517, 22807503, 23951494
- PLXNA3: PMID 23575211, 21342719, 21339336, 22928076, 21270380, 22666546
- ATP6V0A2 (ATPase H+ transporting V0 subunit a2): PMID 19415373, 24613576, 23445921, 23021159, 22120694, 24390519
- DMP1: PMID 20012997, 23939820, 23064198, 23064198, 23108197, 22930691
- ERBB2 (erb-b2 receptor tyrosine kinase 2): PMID 20151981, 21386992, 22126468, 21573699, 23856074, 20304052
- PAX3: PMID 21907315, 20304059, 24244740, 21888924, 23304196, 23098692
- VEGFA: PMID 23500833, 22124604, 21986503, 24628963, 24316428, 24277747
- AGT: PMID 23752493, 23283825, 23283825, 24821359, 20351344, 20213134
- TGM2: PMID 23732553, 20601293, 24130278, 20173778, 22162604, 21225554
- CDH2: PMID 24586868, 24125734, 21281819, 22964475, 21455565, 20543868
- VDR: PMID 22687748, 24108316, 23815922, 23611825, 20178699, 22963605
- CXCL10: PMID 24670704, 24670704, 24475177, 23690671, 21702016, 24965778
- MPO: PMID 24320141, 22876540, 23337162, 24326945, 20181886, 23672306
